Set: WAIST-TO-HIP RATIO ADJUSTED FOR BMI (AGE GREATER THAN50)
Species: Homo sapiens
Database: Enrichr library GWAS Catalog 2025
Set type: genes mapped to variants associated with a trait
Resource: https://www.ebi.ac.uk/gwas

Genes (190):
TP53INP2, MEST, GTF2H3, CNNM2, GRB14, HSD17B4, PPARG, HMOX1, MYH7B, LRRC73, PIGU, BORCS7, CMIP, TSEN2, TARBP2, COBLL1, CENPN, ABCA4, RAF1, ATP5MC2, IFT122, EFCAB12, OCSTAMP, TSGA13, HMGXB4,
DLK2, LYPLAL1, MMP24, PRICKLE2, TRIM8, ATP6V0A2, RAB43, CPNE1, GGT7, TMEM63B, CBX3, SYN2, ACTR1A, EYA2, ZMYND8, SSPN, XPO5, ATF7, ALG1L2, ARL3, EIF2B1, TNFAIP8, PLCG2, EDEM2, SLC29A1,
STC1, SLC2A10, PITX3, MKLN1, TIMP4, HOXC4, TMEM40, EIF6, CPA4, RREB1, SPAG4, HOXC8, IQSEC1, MRPS18A, TRPC4AP, DDX55, YIPF3, GBF1, FBXL15, CRIP3, MB, TP53RK, CAND2, TRH, UQCC1,
RPL32, CALCOCO1, ECHDC1, DTWD2, ITPR2, NCOA6, SLC13A3, NCOR2, CAPN11, BHLHE41, HOXC12, BPNT1, MTCL3, APOL6, WBP1L, RSPO3, KLF14, CEP250, MAD2L1BP, ZNF318, CHMP7, R3HCC1, COPG2, NKX3-1, GDF5,
SCN3A, MRPL4, SUFU, HOXC11, HOXC9, SLC35B2, RBFOX2, CCDC92, CMC2, KIAA0408, COPG1, SNRNP35, ZNF334, GTPBP2, HOXC5, ADAMTS9, SMUG1, CNBP, TMED2, RSPH9, SLC25A37, EPRS1, PCBP2, CPA5, HOXC10,
HNRNPA2B1, RBM12, BCO1, ZNF664, HMCES, RASD2, RFLNA, CEP41, RHO, GAN, H1-8, SNX10, PKD1L2, PROCR, TJAP1, ISY1, FAM170A, CUEDC2, GCSH, SLC30A10, F13A1, POLH, MKRN2, RILPL1, DNAH10,
SLC22A7, PLXND1, ISX, ACSS2, NFE2L3, ATMIN, POLR1C, H1-10, SLC38A11, DMXL1, RILPL2, RNF146, HOXC6, HOXC13, CYP17A1, MCM5, NFKB2, SACK1C, ISY1-RAB43, MAP3K12, MBD4, NKX2-6, RASSF8, NPFF, APOL5,
CPA1, TMCC1, ERGIC3, AS3MT, GSS, TCTN2, HSP90AB1, SFXN2, VEGFA, ELOVL3, TOM1, LOXL2, PSD, NT5C2, LY86
